# LPA4-mediated signaling events

Organism: Homo sapiens
Source: Harmonizome dataset PID Pathways
Set type: pathway
Association: protein-pathway associations from curated pathways
Measurement: association by literature curation

Genes (15):
RPS6KA5 ADCY4 ADCY7 PRKACA ADCY3 PRKCE ADCY8 ADCY9 LPAR4 ADCY2 CREB1 ADCY5 ADCY1 ADCY6 GNAL

Link: http://public.ndexbio.org/#/network/53b0602f-6194-11e5-8ac5-06603eb7f303
